Organism: Danio rerio
Source: FishEnrichr library GO Biological Process 2018
Set type: genes annotated to a Gene Ontology biological process

Genes (14):
- irag2 (inositol 1,4,5-triphosphate receptor associated 2)
- nup133 (nucleoporin 133)
- nup153 (nucleoporin 153)
- nup155 (nucleoporin 155)
- nup188 (nucleoporin 188)
- nup214 (nucleoporin 214)
- nup62l (nucleoporin 62 like)
- nup98 (nucleoporin 98 and 96 precursor)
- nxf1b (nuclear RNA export factor 1b)
- nxt2 (nuclear transport factor 2-like export factor 2)
- pom121 (POM121 transmembrane nucleoporin)
- rae1 (ribonucleic acid export 1)
- slbp (stem-loop histone mRNA binding protein)
- slbp2 (stem-loop binding protein 2)

Set: RNA transport (GO:0050658)
